Organism: Canis lupus familiaris
Source: Gene Ontology annotations
Aspect: biological process
Evidence codes: IBA biological aspect of ancestor; IEA electronic annotation; ISS sequence or structural similarity

Genes annotated directly (2):
- ATP1A1 (ATPase Na+/K+ transporting subunit alpha 1): involved in, ISS
- NKAIN4: involved in, IBA; IEA

Genes annotated directly: involved in, IEA (5):
NKAIN1 NKAIN2 NKAIN3 PER1 SCN1B

Further genes annotated to more specific terms (26):
WNK4 ATP1B1 OSR1 FXYD3 SCN5A COMMD1 FXYD7 RANGRF A0A8I3Q152 AHCYL1 FXYD4 NEDD4 WNK2 CAV3 STK39 FXYD6 SCN2B PRSS8 NEDD4L SNTA1 FXYD1 SCN3B FXYD2 WNK1 PTPN3
A0A8I3MJK1

GO term: regulation of sodium ion transport
Any process that modulates the frequency, rate or extent of the directed movement of sodium ions (Na+) into, out of or within a cell, or between cells, by means of some agent such as a transporter or pore.
Identifier: GO:0002028
Synonyms: regulation of Na+ transport; regulation of sodium transport
Parent terms: is a regulation of metal ion transport
Regulates: regulates sodium ion transport
Child terms with annotated genes: positive regulation of sodium ion transport (15); negative regulation of sodium ion transport (8); regulation of sodium ion transmembrane transport (20)
